# anandamide 11,12 epoxidase activity

Organism: Homo sapiens
Source: Gene Ontology annotations
Aspect: molecular function
Evidence codes: EXP inferred from experiment; IDA direct assay; IEA electronic annotation

Catalysis of the reaction: N-(5Z,8Z,11Z,14Z-eicosatetraenoyl)-ethanolamine + O2 + reduced [NADPH--hemoprotein reductase] = H+ + H2O + N-(11,12-epoxy-5Z,8Z,14Z-eicosatrienoyl)-ethanolamine + oxidized [NADPH--hemoprotein reductase].

Genes annotated directly (3):
- CYP3A4 (cytochrome P450 family 3 subfamily A member 4): enables, EXP PMID:20702771; IEA
- CYP2D6 (cytochrome P450 family 2 subfamily D member 6 (gene/pseudogene)): enables, EXP PMID:18698000; IDA PMID:21289075; IEA
- CYP2B6 (cytochrome P450 family 2 subfamily B member 6): enables, IDA PMID:21289075; IEA

Identifier: GO:0062188
Parent terms: is a anandamide epoxidase activity
